Compound: (R)ZACOPRIDE
Species: Homo sapiens
Database: Probes & Drugs

Targets (6):
- HTR2C (5-hydroxytryptamine receptor 2C): biochemical pActivity 6.38
- HTR2A (5-hydroxytryptamine receptor 2A): biochemical pActivity 6.38
- HTR2B (5-hydroxytryptamine receptor 2B): biochemical pActivity 6.38
- HTR4 (5-hydroxytryptamine receptor 4): biochemical pActivity 6.06
- HTR3A (5-hydroxytryptamine receptor 3A): antagonist; biochemical pActivity 7.9
- HTR3B (5-hydroxytryptamine receptor 3B): antagonist; biochemical pActivity 7.7
